U2AF1 (Homo sapiens): relations recorded in curated interaction databases

U2AF1 interacts with AAR2 (BioGRID) [PMID 28515276]; AATF (BioGRID) [PMID 31363146]; ACE2 (BioGRID) [PMID 36057605]; ACIN1 (IntAct/BioGRID) [PMID 28514442, 33961781]; ACTC1 (BioGRID) [PMID 30890647]; ALG13 (BioGRID) [PMID 34133714]; AP1B1 (IntAct/BioGRID) [PMID 32296183]; AP2B1 (IntAct/BioGRID) [PMID 25416956, 32296183]; ARAF (BioGRID) [PMID 29777862]; ATXN1 (IntAct/BioGRID) [PMID 25959826, 32814053]; BAP1 (BioGRID) [PMID 35446349]; BARD1 (BioGRID) [PMID 22990118]; BCAS2 (BioGRID) [PMID 22939629]; BIRC3 (BioGRID) [PMID 30948266]; BMI1 (IntAct/BioGRID) [PMID 34316702]; BRD4 (BioGRID) [PMID 32416067]; BRD7 (BioGRID) [PMID 30940648]; BSG (BioGRID) [PMID 34709727]; CALCOCO2 (BioGRID) [PMID 33545068]; CALR (IntAct) [PMID 32814053]; CAND1 (IntAct/BioGRID) [PMID 21145461]; CAPRIN1 (HPRD) [PMID 11060040]; CARNMT1 (IntAct/BioGRID) [PMID 28514442, 32296183, 33961781]; CCNF (BioGRID) [PMID 33729478, 36114006]; CDC5L (IntAct/BioGRID) [PMID 20467437, 22939629].
U2AF1 interacts with CFAP20 (BioGRID) [PMID 26472758]; CHD3 (BioGRID) [PMID 28977666]; CHD4 (BioGRID) [PMID 28977666]; CHERP (IntAct/BioGRID) [PMID 22365833]; CIR1 (IntAct/BioGRID) [PMID 15652350]; CLASRP (BioGRID) [PMID 33961781]; CLEC4D (BioGRID) [PMID 34709727]; CLK2 (IntAct/BioGRID) [PMID 25416956]; CLP1 (HPRD) [PMID 11060040]; CPEB2 (BioGRID) [PMID 34133714]; CPSF6 (HPRD) [PMID 11060040]; CUL1 (IntAct/BioGRID) [PMID 21145461]; CUL3 (IntAct/BioGRID) [PMID 21145461, 35563538]; CUL7 (BioGRID) [PMID 24711643]; DCAF1 (BioGRID) [PMID 22939629]; DCPS (BioGRID) [PMID 29478914]; DDRGK1 (BioGRID) [PMID 32807901]; DDX23 (BioGRID) [PMID 34079125]; DDX24 (BioGRID) [PMID 35864588]; DDX41 (IntAct) [PMID 25920683]; DDX5 (BioGRID) [PMID 22939629]; DDX56 (BioGRID) [PMID 26344197]; DHX38 (IntAct/BioGRID) [PMID 22365833]; DHX9 (BioGRID) [PMID 22939629]; DIDO1 (BioGRID) [PMID 22939629].
U2AF1 interacts with DLST (IntAct) [PMID 32814053]; DOT1L (BioGRID) [PMID 35850772]; ECT2 (BioGRID) [PMID 31586073]; EFHC2 (IntAct/BioGRID) [PMID 32296183]; EFTUD2 (BioGRID) [PMID 28515276]; EP300 (BioGRID) [PMID 33742100]; EPB41 (HPRD) [PMID 9645944]; EWSR1 (BioGRID) [PMID 24999758]; EZH2 (BioGRID) [PMID 24457600]; FBL (BioGRID) [PMID 22939629]; FBP1 (BioGRID) [PMID 32041737]; FBXW7 (BioGRID) [PMID 33658012]; FN1 (IntAct/BioGRID) [PMID 19738201]; FOLR1 (BioGRID) [PMID 34185411]; FRA10AC1 (IntAct/BioGRID) [PMID 22365833]; FTSJ3 (BioGRID) [PMID 26344197]; FZR1 (BioGRID) [PMID 33306668]; G3BP1 (BioGRID) [PMID 26777405]; GABARAP (IntAct) [PMID 20562859]; GABARAPL2 (IntAct) [PMID 20562859]; GSK3A (BioGRID) [PMID 27684187]; GSK3B (IntAct/BioGRID) [PMID 28514442]; H2AC4 (BioGRID) [PMID 27248496]; H2AC8 (BioGRID) [PMID 27248496]; H2BC3 (BioGRID) [PMID 27248496].
U2AF1 interacts with H4C1 (BioGRID) [PMID 27248496, 30804502]; H4C11 (BioGRID) [PMID 27248496, 30804502]; H4C12 (BioGRID) [PMID 27248496, 30804502]; H4C13 (BioGRID) [PMID 27248496, 30804502]; H4C14 (BioGRID) [PMID 27248496, 30804502]; H4C15 (BioGRID) [PMID 27248496, 30804502]; H4C16 (BioGRID) [PMID 27248496, 30804502]; H4C2 (BioGRID) [PMID 27248496, 30804502]; H4C3 (BioGRID) [PMID 27248496, 30804502]; H4C4 (BioGRID) [PMID 27248496, 30804502]; H4C5 (BioGRID) [PMID 27248496, 30804502]; H4C6 (BioGRID) [PMID 27248496, 30804502]; H4C8 (BioGRID) [PMID 27248496, 30804502]; H4C9 (BioGRID) [PMID 27248496, 30804502]; HDGF (IntAct/BioGRID) [PMID 21907836]; HDLBP (BioGRID) [PMID 36244648]; HERC2 (BioGRID) [PMID 29511261]; HEXIM1 (BioGRID) [PMID 29845934]; HINFP (BioGRID) [PMID 17577209]; HMGB2 (IntAct/BioGRID) [PMID 31694235, 32867128]; HNF4A (BIND) [PMID 14988562]; HNRNPH1 (BioGRID) [PMID 26760575]; HNRNPK (IntAct/BioGRID) [PMID 25416956, 29892012]; HNRNPM (BioGRID) [PMID 20467437, 22939629]; HNRNPU (BioGRID) [PMID 22939629].
U2AF1 interacts with HSF1 (BioGRID) [PMID 36339263]; HTT (IntAct) [PMID 32814053]; IFITM3 (BioGRID) [PMID 34709727]; IK (BioGRID) [PMID 22939629]; IL7R (BioGRID) [PMID 23151878]; ITFG1 (BioGRID) [PMID 25437307]; JMJD6 (IntAct/BioGRID) [PMID 23455924, 28514442, 33961781]; KIF14 (BioGRID) [PMID 31586073]; KIF23 (BioGRID) [PMID 31586073]; KRT1 (IntAct/BioGRID) [PMID 32296183]; KRT75 (IntAct/BioGRID) [PMID 32296183]; L1TD1 (IntAct) [PMID 25702638]; LARP7 (BioGRID) [PMID 26725010, 29845934]; LIN28A (IntAct) [PMID 34816099]; LRRK2 (IntAct) [PMID 31046837]; LUC7L2 (BioGRID) [PMID 26344197]; MALAT1 (BioGRID) [PMID 28973437]; MAP1B (HPRD) [PMID 16014633]; MAPT (IntAct) [PMID 35063084]; MAX (BIND) [PMID 12808131]; MCM5 (BioGRID) [PMID 22939629]; MEOX2 (BioGRID) [PMID 32296183]; MEPCE (BioGRID) [PMID 17643375, 29845934]; MFAP1 (IntAct/BioGRID) [PMID 22365833]; MICALL2 (BioGRID) [PMID 36307841].
U2AF1 interacts with MINK1 (BioGRID) [PMID 32640226]; MKRN1 (BioGRID) [PMID 31640799]; MLH1 (IntAct/BioGRID) [PMID 32296183]; MRE11 (HPRD) [PMID 11060040]; MYC (BIND/BioGRID) [PMID 12808131, 35013218, 36424410]; MYCN (BioGRID) [PMID 35013218]; NCBP2 (IntAct) [PMID 32960270]; NCBP3 (IntAct) [PMID 32960270]; NCL (BioGRID) [PMID 27049334]; NCSTN (BioGRID) [PMID 22939629]; NDN (IntAct/BioGRID) [PMID 24722188, 26871637]; NEK7 (IntAct) [PMID 32814053]; NKAP (IntAct/BioGRID) [PMID 22365833]; NMRAL1 (BioGRID) [PMID 31796584]; NOP56 (BioGRID) [PMID 12777385, 22939629]; NOP58 (BioGRID) [PMID 22939629]; NR2C2 (BioGRID) [PMID 30463901]; NTRK1 (BioGRID) [PMID 25921289]; NUDT21 (HPRD) [PMID 11060040]; NUPR1 (BioGRID) [PMID 32780723]; NXF1 (BioGRID/HPRD) [PMID 11724776]; OBSL1 (BioGRID) [PMID 24711643]; OVOL2 (BioGRID) [PMID 35896951]; PABPC1 (IntAct/BioGRID) [PMID 22365833]; PFN1 (BioGRID) [PMID 33596420].
U2AF1 interacts with PHB1 (BioGRID) [PMID 27025967]; PHGDH (BioGRID) [PMID 22939629]; PLEKHA4 (BioGRID) [PMID 31091453]; PLP1 (BioGRID) [PMID 33961781]; PRC1 (BioGRID) [PMID 31586073]; PRKN (BioGRID) [PMID 35256949, 35509820]; PRPF19 (IntAct/BioGRID) [PMID 22365833, 22939629]; PRPF38A (IntAct/BioGRID) [PMID 22365833]; PRPF4 (IntAct/BioGRID) [PMID 22365833]; PRPF40A (IntAct/BioGRID) [PMID 22365833]; PRPF6 (BioGRID) [PMID 22939629]; PRPF8 (BioGRID/HPRD) [PMID 11060040, 22939629]; PSAP (BioGRID) [PMID 22939629]; PSIP1 (BioGRID) [PMID 22939629]; PSME3 (BioGRID) [PMID 29934401]; PTBP1 (HPRD) [PMID 11060040]; PTEN (BioGRID) [PMID 31685992, 32249768]; PYHIN1 (IntAct/BioGRID) [PMID 25665578]; RAF1 (BioGRID) [PMID 36244648]; RAN (BioGRID) [PMID 22939629]; RAPGEF3 (HPRD) [PMID 11533230]; RBM10 (IntAct/BioGRID) [PMID 22365833]; RBM25 (BioGRID) [PMID 22939629]; RBM39 (BioGRID) [PMID 28302793]; RCC1 (BioGRID) [PMID 22939629].
U2AF1 interacts with RECQL4 (BioGRID) [PMID 29229926]; RGPD2 (BioGRID) [PMID 33961781]; RIOK1 (BioGRID) [PMID 21081503]; RNF113A (BioGRID) [PMID 35819319]; RNF2 (BioGRID) [PMID 24457600]; RNF43 (BioGRID) [PMID 35676246]; RNPS1 (IntAct/BioGRID) [PMID 17353931, 22365833, 25416956]; RNU11 (BioGRID) [PMID 15146077]; RNU12 (BioGRID) [PMID 15146077]; RP9 (BioGRID/HPRD) [PMID 15474994]; RPL15 (BioGRID) [PMID 22939629]; RPL37A (BioGRID) [PMID 22939629]; RPLP0P6 (BioGRID) [PMID 22939629]; RPS13 (BioGRID) [PMID 22939629]; RPS14 (BioGRID) [PMID 22939629]; RPS2 (BioGRID) [PMID 22939629]; RPS24 (BioGRID) [PMID 22939629]; RPS4X (BioGRID) [PMID 22939629]; RPS7 (BioGRID) [PMID 22939629]; RRP7A (BioGRID) [PMID 22939629]; RRS1 (BioGRID) [PMID 22939629]; S100A9 (BioGRID) [PMID 22939629]; SAFB (BioGRID) [PMID 22939629]; SAP18 (BioGRID) [PMID 22939629]; SARNP (IntAct) [PMID 18559666].
U2AF1 interacts with SART1 (BioGRID) [PMID 22939629]; SCAF11 (IntAct/BioGRID) [PMID 28514442, 33961781]; SEPTIN2 (BioGRID) [PMID 22939629]; SEPTIN7 (BioGRID) [PMID 22939629]; SF1 (IntAct) [PMID 26420826]; SF3A1 (BioGRID) [PMID 22939629]; SF3A2 (IntAct/BioGRID/HPRD) [PMID 9016565, 12234937, 17332742]; SF3B1 (BIND/BioGRID) [PMID 9671485, 22939629]; SF3B2 (IntAct/BioGRID) [PMID 22365833]; SF3B3 (BioGRID) [PMID 22939629]; SF3B4 (HPRD) [PMID 11500380]; SF3B6 (BioGRID) [PMID 22939629]; SFPQ (BioGRID/HPRD) [PMID 11060040, 22939629]; SMC2 (HPRD) [PMID 11060040]; SMG7 (BioGRID) [PMID 29395067]; SMURF1 (BioGRID) [PMID 23184937]; SNAI1 (BioGRID) [PMID 29331416]; SNRNP35 (IntAct/BioGRID) [PMID 32296183]; SNRNP70 (BioGRID/HPRD) [PMID 9016565, 11500380, 29802200]; SNRPA1 (BioGRID) [PMID 22939629]; SNRPB2 (HPRD) [PMID 9016565]; SNRPD1 (IntAct/BioGRID) [PMID 22365833]; SNRPD2 (BioGRID) [PMID 22939629]; SNU13 (BioGRID) [PMID 22939629]; SNW1 (IntAct/BioGRID) [PMID 20467437, 21460037].
U2AF1 interacts with SON (BioGRID) [PMID 22939629]; SPRED1 (IntAct) [PMID 32814053]; SRC (IntAct/BioGRID) [PMID 31980649]; SRPK1 (IntAct/BioGRID/HPRD) [PMID 9472028, 22365833, 23602568, 28514442, 33961781]; SRPK2 (IntAct/BioGRID) [PMID 22365833, 23602568, 25416956, 28514442, 33961781, 34133714]; SRPK3 (IntAct/BioGRID) [PMID 23602568]; SRRM2 (BioGRID) [PMID 22939629]; SRRM4 (IntAct/BioGRID) [PMID 32296183]; SRSF1 (IntAct/BioGRID/HPRD) [PMID 8816452, 9799243, 18559666, 21988832, 22939629]; SRSF2 (IntAct/BioGRID/HPRD) [PMID 8261509, 8816452, 18559666, 22365833]; SRSF3 (IntAct/BioGRID) [PMID 18559666, 32296183]; SRSF5 (BioGRID) [PMID 22939629]; SRSF7 (BioGRID) [PMID 22939629]; SSB (BioGRID) [PMID 35271311]; STIP1 (BioGRID) [PMID 33239621]; SUV39H1 (IntAct/BioGRID) [PMID 23455924]; SUZ12 (BioGRID) [PMID 24457600]; SYNCRIP (BioGRID) [PMID 22939629]; TAF1 (BIND) [PMID 12808131]; TERF1 (BioGRID) [PMID 24389012]; THOC6 (BioGRID) [PMID 22939629]; TJP1 (HPRD) [PMID 11060040]; TOE1 (IntAct/BioGRID) [PMID 22365833]; TOP3B (BioGRID) [PMID 34709727]; TRA2B (IntAct/BioGRID) [PMID 32296183].
U2AF1 interacts with TRIM28 (BioGRID) [PMID 29955894]; TRIM31 (BioGRID) [PMID 34650049]; TRIM67 (BioGRID) [PMID 36215168]; TSNAX (IntAct/BioGRID) [PMID 26496610]; TUBA1B (BioGRID) [PMID 22939629]; U2AF1L4 (IntAct/BioGRID) [PMID 28514442, 33961781]; U2AF2 (BIND/IntAct/DIP/BioGRID/HPRD) [PMID 1388271, 8647433, 9016565, 9528748, 11060040, 11551507 and 14 more]; UBR5 (BioGRID) [PMID 31365120]; UFL1 (BioGRID) [PMID 32807901]; VCL (BIND) [PMID 15163412]; VEGFA (IntAct/BioGRID) [PMID 21988832]; VPS26C (IntAct) [PMID 35914814]; WDR5 (BioGRID) [PMID 33022573]; WEE2-AS1 (BioGRID) [PMID 36123327]; WWP2 (BioGRID) [PMID 31048545]; ZC3H18 (BioGRID) [PMID 29298432]; ZCCHC10 (IntAct/BioGRID) [PMID 22365833]; ZCCHC8 (BioGRID) [PMID 22939629]; ZDHHC5 (IntAct) [PMID 31402609]; ZNF417 (IntAct/BioGRID) [PMID 32296183]; ZNF746 (BioGRID) [PMID 25315684]; ZRANB1 (BioGRID) [PMID 35944360]; ZRANB2 (BioGRID/HPRD) [PMID 11448987]; ZRSR2 (HPRD) [PMID 9237760].
U2AF1 is in a complex with ACIN1 (CORUM) [PMID 12226669]; ACTA2 (CORUM) [PMID 12777385]; ACTG2 (CORUM) [PMID 12777385]; ALYREF (CORUM) [PMID 11991638, 12226669]; AQR (CORUM) [PMID 11991638, 12226669]; BCAS2 (CORUM) [PMID 12226669]; BRIX1 (CORUM) [PMID 12777385]; BUD13 (CORUM) [PMID 12226669]; BUD31 (CORUM) [PMID 12226669]; CACTIN (CORUM) [PMID 11991638, 12226669]; CAPRIN1 (CORUM) [PMID 11060040]; CD2BP2 (CORUM) [PMID 12226669]; CDC40 (CORUM) [PMID 11991638, 12226669]; CDC5L (CORUM) [PMID 11991638, 12226669]; CDK12 (CORUM) [PMID 12226669]; CFAP20 (CORUM) [PMID 12226669]; CHERP (CORUM) [PMID 12234937]; CIRBP (CORUM) [PMID 12226669]; CLP1 (CORUM) [PMID 11060040]; CPSF3 (CORUM) [PMID 11060040]; CPSF6 (CORUM) [PMID 11060040, 12226669]; CPSF7 (CORUM) [PMID 11060040]; CRNKL1 (CORUM) [PMID 11991638, 12226669]; CTNNBL1 (CORUM) [PMID 12226669]; CWC15 (CORUM) [PMID 11991638, 12226669].
U2AF1 is in a complex with CWC22 (CORUM) [PMID 11991638, 12226669]; CWC27 (CORUM) [PMID 11991638]; DDX17 (CORUM) [PMID 12226669]; DDX21 (CORUM) [PMID 12777385]; DDX23 (CORUM) [PMID 11991638, 12226669]; DDX39B (CORUM) [PMID 12226669]; DDX3X (CORUM) [PMID 12226669]; DDX41 (CORUM) [PMID 11991638, 12226669]; DDX46 (CORUM) [PMID 12226669, 12234937]; DDX5 (CORUM) [PMID 11991638, 12226669]; DHX15 (CORUM) [PMID 12226669, 12234937]; DHX16 (CORUM) [PMID 11060040, 12226669]; DHX35 (CORUM) [PMID 11991638]; DHX38 (CORUM) [PMID 11991638, 12226669]; DHX8 (CORUM) [PMID 11991638, 12226669]; DHX9 (CORUM) [PMID 12226669, 12777385]; DNAJC8 (CORUM) [PMID 12226669, 12234937]; EBNA1BP2 (CORUM) [PMID 12777385]; EEF1A1 (CORUM) [PMID 12777385]; EEF2 (CORUM) [PMID 12777385]; EFTUD2 (CORUM) [PMID 11991638, 12226669]; EIF4A3 (CORUM) [PMID 11991638, 12226669]; ERCC3 (CORUM) [PMID 11060040]; ESS2 (CORUM) [PMID 11991638, 12226669]; FBL (CORUM) [PMID 12777385].
U2AF1 is in a complex with FRG1 (CORUM) [PMID 11991638]; GNL3 (CORUM) [PMID 12777385]; GPATCH1 (CORUM) [PMID 11991638]; GTF2H4 (CORUM) [PMID 11060040]; H1-10 (CORUM) [PMID 12777385]; H1-3 (CORUM) [PMID 12777385]; H2BC14 (CORUM) [PMID 12777385]; HMG20B (CORUM) [PMID 12234937]; HNRNPA1 (CORUM) [PMID 11991638, 12777385]; HNRNPA2B1 (CORUM) [PMID 11991638]; HNRNPA3 (CORUM) [PMID 11991638]; HNRNPC (CORUM) [PMID 11991638]; HNRNPF (CORUM) [PMID 11991638]; HNRNPH1 (CORUM) [PMID 11991638]; HNRNPK (CORUM) [PMID 11991638]; HNRNPM (CORUM) [PMID 11991638, 12777385]; HNRNPR (CORUM) [PMID 11991638]; HNRNPU (CORUM) [PMID 11991638, 12777385]; HSPD1 (CORUM) [PMID 12234937]; HTATSF1 (CORUM) [PMID 12226669]; IGF2BP1 (CORUM) [PMID 12777385]; IGF2BP3 (CORUM) [PMID 12226669]; IK (CORUM) [PMID 12226669]; ILF2 (CORUM) [PMID 12777385]; ILF3 (CORUM) [PMID 12777385].
U2AF1 is in a complex with ISY1 (CORUM) [PMID 11991638, 12226669]; LSM2 (CORUM) [PMID 11991638, 12226669]; LSM3 (CORUM) [PMID 11991638, 12226669]; LSM4 (CORUM) [PMID 12226669]; LSM6 (CORUM) [PMID 12226669]; LSM7 (CORUM) [PMID 12226669]; LUC7L2 (CORUM) [PMID 12777385]; LUC7L3 (CORUM) [PMID 12226669]; LYAR (CORUM) [PMID 12777385]; MAGOH (CORUM) [PMID 11991638, 12226669]; MFAP1 (CORUM) [PMID 12226669]; MOV10 (CORUM) [PMID 12226669]; MRE11 (CORUM) [PMID 11060040]; MTREX (CORUM) [PMID 11991638, 12226669]; MYBBP1A (CORUM) [PMID 12777385]; NAP1L1 (CORUM) [PMID 12777385]; NCBP1 (CORUM) [PMID 12226669]; NCBP2 (CORUM) [PMID 12226669]; NCL (CORUM) [PMID 12777385]; NOLC1 (CORUM) [PMID 12777385]; NOP56 (CORUM) [PMID 12777385]; NOP58 (CORUM) [PMID 12777385]; NPM1 (CORUM) [PMID 12777385]; NUDT21 (CORUM) [PMID 11060040, 12226669]; PABPC1 (CORUM) [PMID 11991638, 12226669].
U2AF1 is in a complex with PAXBP1 (CORUM) [PMID 12226669]; PCF11 (CORUM) [PMID 11060040]; PHF5A (CORUM) [PMID 12234937]; PLRG1 (CORUM) [PMID 11991638, 12226669]; PNN (CORUM) [PMID 11991638]; PPIE (CORUM) [PMID 11991638, 12226669]; PPIH (CORUM) [PMID 12226669]; PPIL1 (CORUM) [PMID 11991638, 12226669]; PPIL2 (CORUM) [PMID 12226669]; PPIL3 (CORUM) [PMID 11991638, 12226669]; PPM1G (CORUM) [PMID 12226669]; PPWD1 (CORUM) [PMID 11991638, 12226669]; PRP4K (CORUM) [PMID 11991638, 12226669]; PRPF18 (CORUM) [PMID 12226669]; PRPF19 (CORUM) [PMID 11991638, 12226669]; PRPF3 (CORUM) [PMID 12226669]; PRPF31 (CORUM) [PMID 12226669]; PRPF4 (CORUM) [PMID 12226669]; PRPF40A (CORUM) [PMID 12226669]; PRPF6 (CORUM) [PMID 11991638, 12226669]; PRPF8 (CORUM) [PMID 11991638, 12226669]; PTBP1 (CORUM) [PMID 11060040]; PUF60 (CORUM) [PMID 12226669, 12234937]; PWP1 (CORUM) [PMID 12777385]; RALY (CORUM) [PMID 11991638].
U2AF1 is in a complex with RBM15 (CORUM) [PMID 12226669]; RBM17 (CORUM) [PMID 12226669, 12234937]; RBM22 (CORUM) [PMID 11991638, 12226669]; RBM25 (CORUM) [PMID 12226669]; RBM28 (CORUM) [PMID 12777385]; RBM39 (CORUM) [PMID 12226669]; RBM8A (CORUM) [PMID 11991638, 12226669]; RBMX (CORUM) [PMID 11991638]; RNPS1 (CORUM) [PMID 12226669]; RPL10 (CORUM) [PMID 12777385]; RPL10A (CORUM) [PMID 12777385]; RPL11 (CORUM) [PMID 12777385]; RPL12 (CORUM) [PMID 12777385]; RPL13 (CORUM) [PMID 12777385]; RPL13A (CORUM) [PMID 12777385]; RPL14 (CORUM) [PMID 12777385]; RPL15 (CORUM) [PMID 12777385]; RPL17 (CORUM) [PMID 12777385]; RPL18 (CORUM) [PMID 12777385]; RPL18A (CORUM) [PMID 12777385]; RPL19 (CORUM) [PMID 12777385]; RPL21 (CORUM) [PMID 12777385]; RPL22 (CORUM) [PMID 12777385]; RPL23 (CORUM) [PMID 12777385]; RPL23A (CORUM) [PMID 12777385].
U2AF1 is in a complex with RPL24 (CORUM) [PMID 12777385]; RPL26 (CORUM) [PMID 12777385]; RPL27 (CORUM) [PMID 12777385]; RPL27A (CORUM) [PMID 12777385]; RPL28 (CORUM) [PMID 12777385]; RPL29 (CORUM) [PMID 12777385]; RPL3 (CORUM) [PMID 12777385]; RPL30 (CORUM) [PMID 12777385]; RPL31 (CORUM) [PMID 12777385]; RPL32 (CORUM) [PMID 12777385]; RPL35 (CORUM) [PMID 12777385]; RPL35A (CORUM) [PMID 12777385]; RPL36 (CORUM) [PMID 12777385]; RPL36A (CORUM) [PMID 12777385]; RPL37A (CORUM) [PMID 12777385]; RPL39 (CORUM) [PMID 12777385]; RPL4 (CORUM) [PMID 12777385]; RPL5 (CORUM) [PMID 12777385]; RPL6 (CORUM) [PMID 12777385]; RPL7 (CORUM) [PMID 12777385]; RPL7A (CORUM) [PMID 12777385]; RPL8 (CORUM) [PMID 12777385]; RPL9 (CORUM) [PMID 12777385]; RPL9P7 (CORUM) [PMID 12777385]; RPL9P8 (CORUM) [PMID 12777385].
U2AF1 is in a complex with RPLP0 (CORUM) [PMID 12777385]; RPLP1 (CORUM) [PMID 12777385]; RPLP2 (CORUM) [PMID 12777385]; RPS11 (CORUM) [PMID 12777385]; RPS12 (CORUM) [PMID 12777385]; RPS13 (CORUM) [PMID 12777385]; RPS14 (CORUM) [PMID 12777385]; RPS15 (CORUM) [PMID 12777385]; RPS15A (CORUM) [PMID 12777385]; RPS16 (CORUM) [PMID 12777385]; RPS17 (CORUM) [PMID 12777385]; RPS18 (CORUM) [PMID 12777385]; RPS2 (CORUM) [PMID 12777385]; RPS23 (CORUM) [PMID 12777385]; RPS24 (CORUM) [PMID 12777385]; RPS29 (CORUM) [PMID 12777385]; RPS3A (CORUM) [PMID 12777385]; RPS6 (CORUM) [PMID 12777385]; RPS7 (CORUM) [PMID 12777385]; RPS8 (CORUM) [PMID 12777385]; RPS9 (CORUM) [PMID 12777385]; RSL1D1 (CORUM) [PMID 12777385]; SART1 (CORUM) [PMID 11991638, 12226669]; SCYL2 (CORUM) [PMID 12777385]; SF1 (CORUM) [PMID 12226669].
U2AF1 is in a complex with SF3A1 (CORUM) [PMID 11991638, 12226669, 12234937]; SF3A2 (CORUM) [PMID 11991638, 12226669, 12234937]; SF3A3 (CORUM) [PMID 11991638, 12226669, 12234937]; SF3B1 (CORUM) [PMID 11991638, 12226669, 12234937]; SF3B2 (CORUM) [PMID 11991638, 12226669, 12234937]; SF3B3 (CORUM) [PMID 11991638, 12226669, 12234937]; SF3B4 (CORUM) [PMID 12226669, 12234937]; SF3B5 (CORUM) [PMID 12234937]; SF3B6 (CORUM) [PMID 12226669, 12234937]; SFPQ (CORUM) [PMID 11060040]; SLC25A5 (CORUM) [PMID 12777385]; SLU7 (CORUM) [PMID 11991638, 12226669]; SMNDC1 (CORUM) [PMID 12226669, 12234937]; SMU1 (CORUM) [PMID 12226669]; SNRNP200 (CORUM) [PMID 11991638, 12226669]; SNRNP27 (CORUM) [PMID 12226669]; SNRNP40 (CORUM) [PMID 11991638, 12226669]; SNRNP70 (CORUM) [PMID 12226669]; SNRPA (CORUM) [PMID 12226669]; SNRPA1 (CORUM) [PMID 11991638, 12226669, 12234937]; SNRPB (CORUM) [PMID 11991638, 12226669, 12234937]; SNRPB2 (CORUM) [PMID 11991638, 12226669, 12234937]; SNRPC (CORUM) [PMID 12226669]; SNRPD1 (CORUM) [PMID 11991638, 12226669, 12234937]; SNRPD2 (CORUM) [PMID 11991638, 12226669, 12234937].
U2AF1 is in a complex with SNRPD3 (CORUM) [PMID 11991638, 12226669, 12234937]; SNRPE (CORUM) [PMID 11991638, 12226669, 12234937]; SNRPF (CORUM) [PMID 11991638, 12226669, 12234937]; SNRPG (CORUM) [PMID 11991638, 12226669, 12234937]; SNU13 (CORUM) [PMID 12226669, 12777385]; SNW1 (CORUM) [PMID 11991638, 12226669]; SPEN (CORUM) [PMID 12226669]; SRP14 (CORUM) [PMID 12777385]; SRPK1 (CORUM) [PMID 12777385]; SRRM1 (CORUM) [PMID 11991638, 12226669]; SRRM2 (CORUM) [PMID 11991638, 12226669]; SRRT (CORUM) [PMID 12226669]; SRSF1 (CORUM) [PMID 11991638, 12226669, 12234937]; SRSF11 (CORUM) [PMID 12226669]; SRSF2 (CORUM) [PMID 12226669]; SRSF3 (CORUM) [PMID 12226669]; SRSF4 (CORUM) [PMID 12226669]; SRSF5 (CORUM) [PMID 12226669]; SRSF6 (CORUM) [PMID 12226669]; SRSF7 (CORUM) [PMID 12226669]; SRSF9 (CORUM) [PMID 12226669]; SYF2 (CORUM) [PMID 11991638, 12226669]; SYNCRIP (CORUM) [PMID 11991638]; TCERG1 (CORUM) [PMID 12226669]; TCOF1 (CORUM) [PMID 12777385].
U2AF1 is in a complex with TFIP11 (CORUM) [PMID 11991638, 12226669]; THOC1 (CORUM) [PMID 12226669]; THOC2 (CORUM) [PMID 12226669]; THOC3 (CORUM) [PMID 12226669]; THOC5 (CORUM) [PMID 12226669]; THOC6 (CORUM) [PMID 12226669]; THOC7 (CORUM) [PMID 12226669]; TJP1 (CORUM) [PMID 11060040]; TOP1 (CORUM) [PMID 12777385]; TRA2B (CORUM) [PMID 12226669]; TRAP1 (CORUM) [PMID 12234937]; TRIR (CORUM) [PMID 12226669]; TUBA1A (CORUM) [PMID 12777385]; TUBB1 (CORUM) [PMID 12777385]; TUFM (CORUM) [PMID 12777385]; TXNL4A (CORUM) [PMID 12226669]; U2AF2 (IntAct/CORUM) [PMID 11060040, 12226669, 12234937, 12777385, 14681455]; U2SURP (CORUM) [PMID 12226669, 12234937]; USP39 (CORUM) [PMID 12226669]; VIRMA (CORUM) [PMID 12226669]; WBP11 (CORUM) [PMID 12226669]; WDR83 (CORUM) [PMID 11991638]; WTAP (CORUM) [PMID 12226669]; XAB2 (CORUM) [PMID 11991638, 12226669]; YBX1 (CORUM) [PMID 12777385].
U2AF1 is in a complex with ZCCHC8 (CORUM) [PMID 11991638]; ZNF207 (CORUM) [PMID 12226669].